GO term: ABC-type glutathione S-conjugate transporter activity
Species: Mus musculus
Database: Gene Ontology annotations
Description: Catalysis of the reaction: an S-substituted glutathione(in) + ATP + H2O = an S-substituted glutathione(out) + ADP + phosphate + H+.
Identifier: GO:0015431
Synonyms: ATP-dependent glutathione S-conjugate export pump; GS-X pump; MRP1/GS-X pump
Parent terms: is a ABC-type transporter activity; is a sulfur compound transmembrane transporter activity
Aspect: molecular function
Evidence codes: IEA electronic annotation; IMP mutant phenotype; ISO sequence orthology; ISS sequence or structural similarity

Genes annotated directly (1):
- Abcc1 (ATP-binding cassette, sub-family C member 1): enables, IMP PMID:9359705; IEA

Genes annotated directly: enables, IEA; ISS; ISO (6):
- Abcc10 (ATP-binding cassette, sub-family C member 10)
- Ralbp1 (ralA binding protein 1)
- Abcc2 (ATP-binding cassette, sub-family C member 2)
- Abcc6 (ATP-binding cassette, sub-family C member 6)
- Abcc4 (ATP-binding cassette, sub-family C member 4)
- Abcc3 (ATP-binding cassette, sub-family C member 3)
